# Mitochondrial respiratory chain complex IV

Organism: Homo sapiens
Source: Enrichr library Jensen COMPARTMENTS
Set type: proteins located in a subcellular compartment
Resource: http://compartments.jensenlab.org/

Genes (13):
COX4I1, COX4I2, COX5A, COX5B, COX6A1, COX6A2, COX7C, COX8A, COX8C, COXFA4L2, COXFA4L3, MT-CO1, MT-CO2
